Organism: Homo sapiens
Source: Harmonizome dataset Pathway Commons Protein-Protein Interactions
Set type: interacting protein
Association: protein-protein associations from low-throughput or high-throughput protein-protein interaction data
Measurement: association by data aggregation

Genes (671):
AARS1, AASDHPPT, ABCD1, ABRAXAS1, ABRAXAS2, ACACA, ACLY, ACOT8, ACSL4, ACSS2, ACTA2, ACTB, ACTG1, ACTG2, ACTN1, ACTN2, ACTN3, ACTN4, ADK, AFG3L2, AGPAT5, AGR2, AHCY, AIMP1, AKAP1,
ALAD, ALB, ALDH18A1, ALDH1L2, ALDH2, ALYREF, ANPEP, ANXA11, ANXA2, ANXA7, AP1B1, AP2B1, AP3B1, AP3S1, APEH, ARAP1, ARCN1, ARF1, ARF4, ARFGEF2, ARHGAP1, ARHGAP4, ARHGDIB, ARHGEF2, ARHGEF7,
ARRB1, ASAH1, ASAP1, ATAD1, ATAD3A, ATAD3C, ATG2A, ATG7, ATL3, ATP1A1, ATP1A2, ATP1A3, ATP1A4, ATP2A1, ATP2A2, ATP2A3, ATP2B1, ATP2B2, ATP2B3, ATP2B4, ATP4A, ATP5F1B, ATP5PO, ATP6V1A, ATP6V1B2,
ATP6V1H, ATXN10, BABAM1, BAG5, BAG6, BARD1, BPNT1, BRCA1, BRCA2, BRCC3, BTK, BUB3, BZW1, BZW2, C11orf58, CAD, CAMK2D, CAND1, CANX, CAP1, CAPG, CAPN2, CAPZA1, CAPZA2, CAPZB,
CARD9, CARS1, CASK, CASP3, CAT, CBL, CBS, CCDC22, CCDC6, CCNA2, CCT2, CCT3, CCT5, CCT6A, CCT7, CCT8, CD2AP, CD9, CDC37, CDK1, CES2, CFL1, CHI3L1, CKAP4, CLGN,
CLPX, CLTA, CLTC, CLTCL1, CNOT1, CNOT10, CNOT11, CNOT3, COASY, COG1, COG4, COG6, COLGALT1, COPA, COPB1, COPB2, COPE, COPG1, COPG2, COPS2, COPS3, COPS4, COPS5, COPS6, COPS7A,
COPS7B, COPS8, COPZ1, CORO7, CPNE1, CPSF6, CPT1A, CRKL, CSDE1, CSE1L, CSTF3, CTPS1, CTPS2, CTTN, CUL1, CUL2, CUL3, CUL4A, CUL4B, CYFIP1, CYFIP2, CYRIA, CYRIB, DARS1, DCAF4,
DCTN2, DDB1, DDOST, DDX39A, DHCR24, DHCR7, DHRS7B, DHX15, DHX9, DIS3, DLST, DNAAF5, DNAJA1, DNAJA2, DNAJC9, DNM1, DNM1L, DNM2, DNM3, DNMT1, DOCK7, DOCK8, DPY30, DPYSL2, DRG1,
DSTN, DTYMK, DYNC1H1, DYNC1I2, DYNC1LI2, ECPAS, EEF1D, EEF1G, EEF2, EFHD2, EFTUD2, EHD1, EIF3B, EIF3D, EIF3F, EIF3H, EIF4A1, EIF4A2, EIF4B, EIF4G1, EIF4G3, ELMO1, ELMO2, ENO1, EPB41L2,
ERGIC3, ERLIN1, ERLIN2, ERP44, ESYT1, ESYT2, EXOC4, EXOC5, EXOC8, EZR, F7, FAF2, FANCD2, FANCI, FAR1, FAS, FASN, FBXO38, FDFT1, FIG4, FKBP8, FLNA, FLNB, FLNC, FNTB,
FUBP1, FUS, FYB1, G6PD, GAB1, GAB2, GALK1, GAPDH, GARS1, GART, GDI1, GFI1B, GFPT1, GFPT2, GLMN, GMPS, GNA12, GNA13, GNAI2, GNAI3, GNAL, GNAO1, GNAS, GNAT3, GNE,
GPA33, GPN1, GPT2, GRB2, GRK2, GRK3, GTF2I, HADHA, HADHB, HARS1, HAT1, HEATR3, HLTF, HMGB1, HNRNPA2B1, HNRNPD, HNRNPH1, HNRNPM, HNRNPR, HSP90AA1, HSP90AA2P, HSP90AA4P, HSP90AB1, HSP90AB2P, HSP90AB4P,
HSP90B1, HSPA9, HSPD1, HSPG2, HUWE1, IARS1, IDH1, IDH2, IKBIP, IKBKB, IKBKG, ILF3, ILKAP, IMMT, IMPDH2, IPO4, IPO5, IPO7, IPO8, IPO9, IQGAP1, IQGAP2, IQGAP3, ITGB2, KARS1,
KCTD12, KHSRP, KIF3A, KIF5A, KIF5B, KIF5C, KLC1, KLC4, KNTC1, KPNB1, KRT33A, KRT36, KTN1, LANCL1, LAP3, LARS1, LASP1, LCP1, LCP2, LDHA, LGALS4, LIN7C, LMAN2, LPCAT1, LPCAT2,
LRPPRC, LRRC47, LRRC8C, LRRK1, LTN1, M6PR, MAP7, MAPK1, MAPK3, MAPK8, MARS1, MCM2, MCM4, MCM5, MCM6, MCMBP, MDC1, MELK, MICU1, MIMS1, MINPP1, MMS19, MOGS, MROH1, MRPL53,
MSH2, MSN, MTA2, MVB12A, MX1, MYH11, MYH14, MYH9, MYL12B, MYL6, MYL6B, MYO1B, MYO1C, MYO1E, MYO1F, MYO6, NADSYN1, NAE1, NAP1L1, NCAPG, NCKAP1, NCKAP1L, NCKIPSD, NCOA3, NCSTN,
NDUFA10, NDUFA5, NDUFS1, NEDD4, NEK9, NIBAN1, NOMO1, NONO, NOP53, NPM1, NRDC, NSF, NTPCR, NUCLEOLIN, NUP98, OGDH, OGDHL, OLA1, OPLAH, OPTN, OSBP, OTULINL, OXSR1, PABPC1, PABPC3,
PABPC4, PAICS, PALM2AKAP2, PARK7, PAXIP1, PBDC1, PCBP1, PCBP2, PCNA, PDCD6, PDCD6IP, PDHA1, PDHB, PDIA3, PDIA6, PDXK, PFAS, PFKFB2, PFKL, PFKM, PFKP, PHB1, PHGDH, PIK3R1, PIK3R2,
PIP4K2C, PKM, PLA2G4A, PLAA, PLCD3, PLEK2, PLIN3, PLK1, PLOD1, PLS1, PLS3, POLD1, PPA2, PPIA, PPIB, PPIL4, PPM1G, PPP1CA, PPP1CB, PPP1CC, PPP2CB, PPP2R1A, PPP2R2A, PPT1, PRDX1,
PRDX5, PRKACA, PRKACB, PRKAG1, PRKCA, PRKCD, PRKDC, PRMT1, PRMT5, PRPS2, PRR4, PSMA4, PSMC3, PSMC4, PSMC5, PSMC6, PSMD1, PSMD11, PSMD12, PSMD13, PSMD14, PSMD2, PSMD3, PSMD6, PSMD7,
PSTPIP2, PTER, PTK2B, PTPN11, PTPRA, PYGB, QARS, RAB10, RAB11A, RAB11B, RAB5B, RAB5C, RAB7A, RAC1, RAC2, RACK1, RAD51, RAE1, RAN, RANGAP1, RARS1, RBBP4, RCC2, RFC4, RNH1,
RNPEP, RPLP0, RPN2, RPS6KA1, RPS6KA2, RPS6KA3, RRM1, RSU1, SART3, SCAMP3, SCCPDH, SCFD2, SCML2, SCP2, SCYL1, SDHA, SEC23A, SEC23B, SEC63, SEPTIN2, SEPTIN7, SEPTIN9, SERBP1, SERPINB1, SERPINB6,
SERPINB8, SERPINH1, SET, SF3A1, SFXN3, SFXN4, SGTA, SH3BP1, SHC1, SHMT2, SKAP2, SLC1A5, SLC25A11, SLC25A12, SLC25A13, SLC25A24, SLC3A2, SLC7A5, SLIRP, SMARCB1, SMG1, SNX2, SPTAN1, SPTBN1, SQOR,
SRP14, SRP68, SRP72, SRPRA, SSR3, SSU72, ST13P4, STARD10, STAT1, STAT3, STRN3, STXBP2, SUMO1, SUMO2, SUN2, SUPT16H, SURF4, SYNCRIP, TAGLN2, TALDO1, TARS1, TECR, TFG, THNSL1, TIMM23,
TIMM50, TKFC, TLN1, TMPO, TMX3, TNFRSF1A, TNKS, TNPO1, TNPO2, TP53, TP53I3, TPM3, TPP1, TPT1, TRAP1, TRIM28, TRIP12, TRIP13, TTC28, TTC39B, TUBAL3, TUBB1, TUBB3, TUBB4A, TUBB8,
TUFM, UBA1, UBA3, UBA7, UBASH3B, UBC, UBD, UBE2D1, UBE2O, UBE3C, UBQLN1, UBR4, UBXN1, UGGT2, UIMC1, UNC45A, UQCRC2, USP14, USP15, USP19, USP7, VAC14, VARS1, VCP, VDAC2,
VPS35, VPS4A, VPS4B, VSNL1, WASHC5, WDR11, WDR48, WDR77, XPO1, XPO4, XPO5, XPO7, XPOT, XRCC4, XRCC5, XRCC6, YLPM1, ZMPSTE24, ZNF207, ZW10, ZWILCH

Gene set: BRE
brain and reproductive organ-expressed (TNFRSF1A modulator).  (NCBI Entrez Gene Database, 9577)
Link: http://www.ncbi.nlm.nih.gov/gene/9577
